Gene set: PMC7933275-41419 2021 3517 MOESM1 ESM.docx-0-Up-regulated DUBs Day 7 Versus Day 0 P 0 05
Species: Homo sapiens
Database: Enrichr library Rummagene signatures
Study: PMC7933275
Set type: gene sets mined from supplementary tables of open-access papers
Resource: https://rummagene.com/

Labelled up (18):
- ATXN1 (ataxin 1)
- ATXN2L (ataxin 2 like)
- ATXN3 (ataxin 3)
- ATXN7L1 (ataxin 7 like 1)
- BAP1 (BRCA1 associated deubiquitinase 1)
- OTUB2 (OTU deubiquitinase, ubiquitin aldehyde binding 2)
- OTUD4 (OTU deubiquitinase 4)
- OTULIN (OTU deubiquitinase with linear linkage specificity)
- USP12 (ubiquitin specific peptidase 12)
- USP2 (ubiquitin specific peptidase 2)
- USP22 (ubiquitin specific peptidase 22)
- USP25 (ubiquitin specific peptidase 25)
- USP37 (ubiquitin specific peptidase 37)
- USP42 (ubiquitin specific peptidase 42)
- USP48 (ubiquitin specific peptidase 48)
- USP49 (ubiquitin specific peptidase 49)
- USP53 (ubiquitin specific peptidase 53)
- USPL1 (ubiquitin specific peptidase like 1)
